Organism: Danio rerio
Source: Gene Ontology annotations
Aspect: biological process
Evidence codes: IBA biological aspect of ancestor; IGI genetic interaction; IMP mutant phenotype; ISS sequence or structural similarity

Genes annotated directly (8):
- cdh16 (cadherin 16, KSP-cadherin): acts upstream of or within, IMP PMID:40315416
- chrna10a (cholinergic receptor, nicotinic, alpha 10a): involved in, IBA
- chrna10b: involved in, IBA
- pcdh15a (protocadherin-related 15a): acts upstream of or within, IGI with ZFIN:ZDB-GENO-150116-4 PMID:25114259
- tmc1 (transmembrane channel-like 1): involved in, ISS; IBA
- tmc2a (transmembrane channel-like 2a): acts upstream of or within, IGI with ZFIN:ZDB-GENO-150116-4 PMID:25114259; IGI with ZFIN:ZDB-GENO-190604-15 PMID:29269857 | involved in, IBA
- tmc2b (transmembrane channel-like 2b): acts upstream of or within, IGI with ZFIN:ZDB-GENO-190604-15 PMID:29269857; IMP PMID:29269857 | involved in, IBA
- tmem132e (transmembrane protein 132E): acts upstream of or within, IMP PMID:25331638

GO term: detection of mechanical stimulus involved in sensory perception of sound
The series of events involved in the perception of sound vibration in which the vibration is received and converted into a molecular signal.
Identifier: GO:0050910
Synonyms: detection of sound; hearing, sensory transduction of sound; perception of sound, detection of mechanical stimulus; perception of sound, sensory detection of mechanical stimulus; perception of sound, sensory transduction of mechanical stimulus; sensory detection of mechanical stimulus during perception of sound
Parent terms: is a nervous system process; is a detection of mechanical stimulus involved in sensory perception; part of sensory perception of sound
